Congenitally corrected transposition of the great arteries
Homo sapiens, Enrichr library Rare Diseases AutoRIF Gene Lists

Set type: genes associated with a disease
Resource: https://amp.pharm.mssm.edu/geneshot/

Genes (25):
ACE AGA AIDA ASL BAD BAX BCR C2 CAD CCS FEV GLS IDE INA KIN KY LPA MPI NMS NODAL PVR REN SCD SRI STS
